# interstitial cystitis

Organism: Drosophila melanogaster
Source: Alliance of Genome Resources disease annotations
Evidence codes: IEA electronic annotation

A condition with recurring discomfort or pain in the URINARY BLADDER and the surrounding pelvic region without an identifiable disease. Severity of pain in interstitial cystitis varies greatly and often is accompanied by increased urination frequency and urgency.

Associated genes (12):
- Cdk2 (Cyclin-dependent kinase 2): marker via orthology, IEA based on Cdk2 (Rno)
- Cdk4 (Cyclin-dependent kinase 4): marker via orthology, IEA based on Cdk6 (Rno)
- CycD (Cyclin D): marker via orthology, IEA based on Ccnd1 (Rno)
- Egfr (Epidermal growth factor receptor): marker via orthology, IEA based on Erbb2 (Rno), Erbb4 (Rno)
- mTor (mechanistic Target of rapamycin): marker via orthology, IEA based on MTOR (Hsa)
- Nos (Nitric oxide synthase): marker via orthology, IEA based on Nos2 (Rno)
- Octbeta2R (Octopamine beta2 receptor): implicated via orthology, IEA based on ADRB2 (Hsa)
- Octbeta3R (Octopamine beta3 receptor): implicated via orthology, IEA based on ADRB2 (Hsa)
- p38a (p38a MAP kinase): marker via orthology, IEA based on Mapk14 (Rno)
- p38b (p38b MAP kinase): marker via orthology, IEA based on Mapk14 (Rno)
- sima (similar): marker via orthology, IEA based on Hif1a (Rno)
- vn (vein): marker via orthology, IEA based on Nrg1 (Rno)

Identifier: DOID:13949
Synonyms: interstitial cystitides; painful bladder syndrome; ulcerative cystitis
Parent terms: is a cystitis
